Nyctinomops laticaudatus: curated Gene Ontology annotations
Source: UniProt-GOA
Evidence codes: ISS sequence or structural similarity

mitochondrial inner membrane (cellular component, GO:0005743)
- MT-CYB (Cytochrome b): located in, ISS
